Organism: Homo sapiens
Source: Probes & Drugs

Targets (5):
- ALDH1A1 (aldehyde dehydrogenase 1 family member A1): biochemical pActivity 4.65
- NPSR1 (neuropeptide S receptor 1): biochemical pActivity 5.0
- MAPT (microtubule associated protein tau): biochemical pActivity 4.4
- KDM4E (lysine demethylase 4E): biochemical pActivity 4.4
- LMNA (lamin A/C): biochemical pActivity 5.05

Compound: WAY-298579
